TRPT1 (Homo sapiens): relations recorded in MSigDB transcription factor motif sets

TRPT1 has its expression controlled by ELK1; HNF4A; NR2F2; PPARA; REPIN1.